Organism: Xenopus tropicalis
Source: Alliance of Genome Resources disease annotations
Evidence codes: IEA electronic annotation

Associated genes (1):
- fryl (FRY like transcription coactivator): implicated via orthology, IEA based on FRYL (Hsa)

Disease: Pan-Chung-Bellen syndrome
A syndromic intellectual disability characterized by developmental delay, impaired intellectual development, dysmorphic features, and congenital anomalies in cardiovascular, skeletal, gastrointestinal, renal, and urogenital systems that has material basis in heterozygous mutation in the FRY-like transcription coactivator gene on chromosome 4p11.
Identifier: DOID:0061146
Synonyms: FRYL RELATED DISORDER; PCBS
Parent terms: is a autosomal dominant disease; is a syndromic intellectual disability; is a Multiple Abnormalities
